microRNA set: cellular response to misfolded protein (GO:0071218)
Species: Homo sapiens
Database: miEAA, GO Annotations indirect mature

microRNAs (197):
hsa-miR-1178-3p, hsa-miR-122-5p, hsa-miR-1227-3p, hsa-miR-1238-3p, hsa-miR-1247-3p, hsa-miR-1250-3p, hsa-miR-1264, hsa-miR-1277-5p, hsa-miR-128-3p, hsa-miR-1284, hsa-miR-1288-5p, hsa-miR-130b-5p, hsa-miR-132-3p, hsa-miR-141-5p, hsa-miR-142-3p, hsa-miR-149-3p, hsa-miR-153-5p, hsa-miR-155-3p, hsa-miR-187-5p, hsa-miR-190a-3p, hsa-miR-1910-3p, hsa-miR-192-5p, hsa-miR-193b-5p, hsa-miR-197-3p, hsa-miR-21-5p,
hsa-miR-215-5p, hsa-miR-218-5p, hsa-miR-221-3p, hsa-miR-222-3p, hsa-miR-24-3p, hsa-miR-26b-5p, hsa-miR-302a-3p, hsa-miR-302b-3p, hsa-miR-302c-3p, hsa-miR-302d-3p, hsa-miR-302e, hsa-miR-302f, hsa-miR-30a-5p, hsa-miR-30c-1-3p, hsa-miR-30c-2-3p, hsa-miR-30c-5p, hsa-miR-3120-5p, hsa-miR-3122, hsa-miR-3170, hsa-miR-3174, hsa-miR-3185, hsa-miR-3187-3p, hsa-miR-3190-3p, hsa-miR-3199, hsa-miR-32-5p,
hsa-miR-329-3p, hsa-miR-335-5p, hsa-miR-33a-3p, hsa-miR-362-3p, hsa-miR-3622a-3p, hsa-miR-3622b-3p, hsa-miR-365a-5p, hsa-miR-365b-5p, hsa-miR-3663-5p, hsa-miR-3672, hsa-miR-3689a-5p, hsa-miR-3689b-5p, hsa-miR-3689d, hsa-miR-3689e, hsa-miR-3689f, hsa-miR-3714, hsa-miR-371a-5p, hsa-miR-371b-5p, hsa-miR-372-3p, hsa-miR-372-5p, hsa-miR-373-3p, hsa-miR-373-5p, hsa-miR-376c-3p, hsa-miR-377-3p, hsa-miR-377-5p,
hsa-miR-382-3p, hsa-miR-382-5p, hsa-miR-3913-5p, hsa-miR-3934-5p, hsa-miR-3941, hsa-miR-3978, hsa-miR-409-3p, hsa-miR-431-5p, hsa-miR-4433a-3p, hsa-miR-4435, hsa-miR-4436b-5p, hsa-miR-4438, hsa-miR-4442, hsa-miR-450a-1-3p, hsa-miR-4514, hsa-miR-4528, hsa-miR-4537, hsa-miR-4540, hsa-miR-455-3p, hsa-miR-455-5p, hsa-miR-4652-3p, hsa-miR-4692, hsa-miR-4701-5p, hsa-miR-4715-3p, hsa-miR-4716-5p,
hsa-miR-4728-5p, hsa-miR-4740-3p, hsa-miR-4743-3p, hsa-miR-4753-3p, hsa-miR-4755-3p, hsa-miR-4760-3p, hsa-miR-4781-3p, hsa-miR-4786-5p, hsa-miR-4789-3p, hsa-miR-4789-5p, hsa-miR-4799-5p, hsa-miR-5002-5p, hsa-miR-500a-5p, hsa-miR-501-5p, hsa-miR-5011-5p, hsa-miR-5089-3p, hsa-miR-5093, hsa-miR-512-3p, hsa-miR-5197-3p, hsa-miR-519a-3p, hsa-miR-519b-3p, hsa-miR-519c-3p, hsa-miR-520a-3p, hsa-miR-520b-3p, hsa-miR-520c-3p,
hsa-miR-520d-3p, hsa-miR-520e-3p, hsa-miR-548a-3p, hsa-miR-548ar-3p, hsa-miR-548av-3p, hsa-miR-548az-3p, hsa-miR-548az-5p, hsa-miR-548c-3p, hsa-miR-548e-3p, hsa-miR-548f-3p, hsa-miR-548g-3p, hsa-miR-548l, hsa-miR-548n, hsa-miR-548s, hsa-miR-548t-5p, hsa-miR-548u, hsa-miR-548v, hsa-miR-552-3p, hsa-miR-5580-3p, hsa-miR-5582-3p, hsa-miR-5692a, hsa-miR-5694, hsa-miR-588, hsa-miR-603, hsa-miR-6072,
hsa-miR-6073, hsa-miR-6077, hsa-miR-6079, hsa-miR-6086, hsa-miR-6131, hsa-miR-6134, hsa-miR-616-5p, hsa-miR-642a-3p, hsa-miR-642b-3p, hsa-miR-6499-3p, hsa-miR-6509-3p, hsa-miR-6511a-5p, hsa-miR-6513-5p, hsa-miR-6516-5p, hsa-miR-670-3p, hsa-miR-6765-3p, hsa-miR-6768-5p, hsa-miR-6778-3p, hsa-miR-6785-5p, hsa-miR-6788-5p, hsa-miR-6799-5p, hsa-miR-6807-5p, hsa-miR-6838-3p, hsa-miR-6843-3p, hsa-miR-6848-3p,
hsa-miR-6851-5p, hsa-miR-6855-5p, hsa-miR-6864-3p, hsa-miR-6883-5p, hsa-miR-6888-3p, hsa-miR-6890-5p, hsa-miR-6891-3p, hsa-miR-7-5p, hsa-miR-7106-5p, hsa-miR-7151-3p, hsa-miR-7161-5p, hsa-miR-7162-3p, hsa-miR-769-5p, hsa-miR-7847-3p, hsa-miR-8052, hsa-miR-8087, hsa-miR-8485, hsa-miR-875-3p, hsa-miR-887-5p, hsa-miR-921, hsa-miR-92a-3p, hsa-miR-92b-3p
